Set: DG(22:2(13Z,16Z)/22:6(4Z,7Z,10Z,13Z,16Z,19Z)/0:0)
Species: Homo sapiens
Database: Harmonizome dataset HMDB Metabolites of Enzymes
Link: http://www.hmdb.ca/metabolites/HMDB07672
Set type: metabolite
Association: protein-metabolite associations by manual literature curation
Measurement: association by literature curation

Genes (120):
- DAGLA (diacylglycerol lipase alpha)
- MOGAT3 (monoacylglycerol O-acyltransferase 3)
- DAGLB (diacylglycerol lipase beta)
- LIPC (lipase C, hepatic type)
- PLCB3 (phospholipase C beta 3)
- RASGRP1 (RAS guanyl releasing protein 1)
- SGMS1 (sphingomyelin synthase 1)
- PRKCB (protein kinase C beta)
- STAC3 (SH3 and cysteine rich domain 3)
- DGKA (diacylglycerol kinase alpha)
- CDS2 (CDP-diacylglycerol synthase 2)
- GAL3ST1 (galactose-3-O-sulfotransferase 1)
- PRKCZ (protein kinase C zeta)
- BRAF (B-Raf proto-oncogene, serine/threonine kinase)
- PLCB4 (phospholipase C beta 4)
- PCYT1A (phosphate cytidylyltransferase 1A, choline)
- PITPNM1 (phosphatidylinositol transfer protein membrane associated 1)
- PNLIPRP3 (pancreatic lipase related protein 3)
- LPL (lipoprotein lipase)
- PNPLA3 (patatin like domain 3, 1-acylglycerol-3-phosphate O-acyltransferase)
- PNPLA2 (patatin like domain 2, triacylglycerol lipase)
- DGKE (diacylglycerol kinase epsilon)
- STAC (SH3 and cysteine rich domain)
- PLEKHM3 (pleckstrin homology domain containing M3)
- CDC42BPG (CDC42 binding protein kinase gamma)
- CHPT1 (choline phosphotransferase 1)
- ROCK2 (Rho associated coiled-coil containing protein kinase 2)
- UNC13A (unc-13 homolog A)
- RASGRP4 (RAS guanyl releasing protein 4)
- DGKI (diacylglycerol kinase iota)
- PLCB2 (phospholipase C beta 2)
- RACGAP1 (Rac GTPase activating protein 1)
- PRKCG (protein kinase C gamma)
- PLPP1 (phospholipid phosphatase 1)
- PNLIP (pancreatic lipase)
- PDZD8 (PDZ domain containing 8)
- DGKD (diacylglycerol kinase delta)
- VAV1 (vav guanine nucleotide exchange factor 1)
- PRKD1 (protein kinase D1)
- PRKCA (protein kinase C alpha)
- PLCB1 (phospholipase C beta 1)
- PRKCI (protein kinase C iota)
- KSR1 (kinase suppressor of ras 1)
- PRKD3 (protein kinase D3)
- PLPP3 (phospholipid phosphatase 3)
- PRKD2 (protein kinase D2)
- PLCE1 (phospholipase C epsilon 1)
- CDC42BPA (CDC42 binding protein kinase alpha)
- LIPG (lipase G, endothelial type)
- RASSF1 (Ras association domain family member 1)
- UNC13C (unc-13 homolog C)
- AWAT1 (acyl-CoA wax alcohol acyltransferase 1)
- LIPF (lipase F, gastric type)
- TNS2 (tensin 2)
- DGAT2 (diacylglycerol O-acyltransferase 2)
- ARHGAP29 (Rho GTPase activating protein 29)
- RASSF5 (Ras association domain family member 5)
- PRKCQ (protein kinase C theta)
- DGKZ (diacylglycerol kinase zeta)
- RASGRP3 (RAS guanyl releasing protein 3)
- PNPLA4 (patatin like domain 4, phospholipase and triacylglycerol lipase)
- DGKB (diacylglycerol kinase beta)
- PRKCH (protein kinase C eta)
- PLCD4 (phospholipase C delta 4)
- PNLIPRP2 (pancreatic lipase related protein 2 (gene/pseudogene))
- PLCH2 (phospholipase C eta 2)
- RAPGEF2 (Rap guanine nucleotide exchange factor 2)
- RASGRP2 (RAS guanyl releasing protein 2)
- DEF8 (differentially expressed in FDCP 8 homolog)
- AGK (acylglycerol kinase)
- CDC42BPB (CDC42 binding protein kinase beta)
- LIPE (lipase E, hormone sensitive type)
- ARHGEF28 (Rho guanine nucleotide exchange factor 28)
- ARHGEF2 (Rho/Rac guanine nucleotide exchange factor 2)
- PLPP2 (phospholipid phosphatase 2)
- PLCD3 (phospholipase C delta 3)
- MOGAT1 (monoacylglycerol O-acyltransferase 1)
- PLCZ1 (phospholipase C zeta 1)
- AKAP13 (A-kinase anchoring protein 13)
- VAV3 (vav guanine nucleotide exchange factor 3)
- PNLIPRP1 (pancreatic lipase related protein 1)
- ARAF (A-Raf proto-oncogene, serine/threonine kinase)
- DGAT2L6 (diacylglycerol O-acyltransferase 2 like 6)
- DGKK (diacylglycerol kinase kappa)
- DGAT1 (diacylglycerol O-acyltransferase 1)
- CEL (carboxyl ester lipase)
- ARHGAP45 (Rho GTPase activating protein 45)
- TRPC6 (transient receptor potential cation channel subfamily C member 6)
- MOGAT2 (monoacylglycerol O-acyltransferase 2)
- DGKH (diacylglycerol kinase eta)
- PLCH1 (phospholipase C eta 1)
- SGMS2 (sphingomyelin synthase 2)
- PLEKHM1P1 (pleckstrin homology and RUN domain containing M1 pseudogene 1)
- PLCG2 (phospholipase C gamma 2)
- ROCK1 (Rho associated coiled-coil containing protein kinase 1)
- CIT (citron rho-interacting serine/threonine kinase)
- PRKCD (protein kinase C delta)
- RAF1 (Raf-1 proto-oncogene, serine/threonine kinase)
- UNC13B (unc-13 homolog B)
- CDS1 (CDP-diacylglycerol synthase 1)
- PRKCE (protein kinase C epsilon)
- SNTG1 (syntrophin gamma 1)
- DGKG (diacylglycerol kinase gamma)
- VAV2 (vav guanine nucleotide exchange factor 2)
- TRPC7 (transient receptor potential cation channel subfamily C member 7)
- PLEKHM1 (pleckstrin homology and RUN domain containing M1)
- DGKQ (diacylglycerol kinase theta)
- CHN1 (chimerin 1)
- PGS1 (phosphatidylglycerophosphate synthase 1)
- GMIP (GEM interacting protein)
- CHN2 (chimerin 2)
- MYO9B (myosin IXB)
- MYO9A (myosin IXA)
- TRPC3 (transient receptor potential cation channel subfamily C member 3)
- KSR2 (kinase suppressor of ras 2)
- PLCG1 (phospholipase C gamma 1)
- STAC2 (SH3 and cysteine rich domain 2)
- AWAT2 (acyl-CoA wax alcohol acyltransferase 2)
- PLCD1 (phospholipase C delta 1)
- CDIPT (CDP-diacylglycerol--inositol 3-phosphatidyltransferase)
